SNARE binding
Drosophila melanogaster, Gene Ontology annotations

Binding to a SNARE (soluble N-ethylmaleimide-sensitive factor attached protein receptor) protein.

Identifier: GO:0000149
Synonyms: SNAP receptor binding
Parent terms: is a protein binding
Child terms with annotated genes: syntaxin binding (17)
Aspect: molecular function
Evidence codes: IBA biological aspect of ancestor; IDA direct assay; IPI physical interaction; ISM sequence model; ISS sequence or structural similarity

Genes annotated directly (17):
- alphaSnap (alpha Soluble NSF attachment protein): enables, IPI with Syx5, Syx1A, Syx16 PMID:12414991; IPI with Syx5 PMID:12435359
- l(2)gl (lethal (2) giant larvae): enables, IPI with MGI:MGI:893577 PMID:15964280
- nSyb (neuronal Synaptobrevin): enables, IDA PMID:12364587; IPI with Snap25, Syx1A PMID:20688915
- Rop (Ras opposite): enables, ISS PMID:10908590
- Slh (SLY-1 homologous): enables, ISS PMID:10908590
- Snap25 (Synaptosomal-associated protein 25kDa): enables, IPI with nSyb, Syx1A PMID:20688915
- Snap29 (Synaptosomal-associated protein 29kDa): enables, IPI with Syx17, Vamp7 PMID:23671310; IPI with Syb PMID:25551675; IPI with Syx1A PMID:25551675; IPI with Syx4 PMID:25551675; 3 more
- Syb (Synaptobrevin): enables, IDA PMID:12364587
- Syt1 (Synaptotagmin 1): enables, IPI with Snap25, Syx1A PMID:20688915; IBA
- Syt4 (Synaptotagmin 4): enables, IPI with Snap25, Syx1A PMID:20688915; IBA
- Syx17 (Syntaxin 17): enables, IPI with Vamp7, FB:FBgn0290324 PMID:23671310; IBA
- Syx18 (Syntaxin 18): enables, ISS
- Syx1A (Syntaxin 1A): enables, IPI with Snap25, nSyb PMID:20688915; IBA
- Syx5 (Syntaxin 5): enables, IBA; ISM PMID:12435359
- Tomosyn (tomosyn): enables, ISS
- Vamp7 (Vesicle-associated membrane protein 7): enables, IPI with Syx17, FB:FBgn0290324 PMID:23671310; IBA
- Vps45 (Vacuolar protein sorting 45): enables, IPI with Syx16, Syx13, Syx7 PMID:18685079; ISS PMID:10908590

Genes annotated directly: enables, ISS; IBA (4):
Sec6 Syx13 Syx4 Syx7

Genes annotated directly: enables, IBA (15):
Vti1a, Sec24AB, Syt12, Sytalpha, Sytbeta, Syx6, Syx8, Membrin, Syx16, cpx, Snapin, Vps50, lap, Syt7, Sec24CD

Further genes annotated to more specific terms (9):
Bet1, dor, Snap24, Vps16A, Vps52, car, Vps33B, scat, unc-13
